RNA modification: absent (1,4-dithiothreitol)
Saccharomyces cerevisiae S288C, Saccharomyces Genome Database phenotype annotations

Parent terms: is a RNA modification: absent

Genes whose perturbation gives this phenotype (1):
- IRE1 (bifunctional endoribonuclease/protein kinase IRE1): null, classical genetics, HAC1 mRNA splicing is absent in the null mutant treated with ER-stress inducer DTT and in the presen PMID:36757110
